Transcription factor: AHDC1 (AT-hook DNA binding motif containing 1)
Species: Homo sapiens
Database: ChEA3 tissue library, heart
Content: genes co-expressed with the factor in samples of this tissue

Co-expressed genes (300):
PACS2, KMT2B, PHRF1, CRTC1, BCAR1, RAI1, AKT2, VARS2, TMEM94, MAP2K7, CIC, MLLT1, RABL6, MARK4, BAG6, DAB2IP, SPEG, RAB11FIP3, ZNF362, IRF2BPL, PIAS4, AP2A2, TUBGCP2, REXO1, ZNF512B,
INTS1, FOXP4, SCAF1, TEAD3, PRR5, PRR12, PRRC2A, REPIN1, SOX12, ZCCHC24, MVB12B, INPPL1, CSNK1D, MYO18A, LRCH4, SETD1A, DDX54, EVL, KHSRP, MIB2, RAB40C, ZNF579, MAPK8IP3, ANO8, ZFPM1,
ARHGEF17, JUP, MEGF8, NISCH, PPP1R37, BRF1, LAMA5, GTF2IRD1, CTBP1, HSD17B1, SPPL3, MAMDC4, MED25, RNF31, SMARCD3, RARA, PAK4, CXXC5, INTS11, UBE2O, PTPRU, ZC3H3, CADM4, CCDC8, LRRC47,
SLC25A6, ZNF467, BAP1, TAB1, PALM, PTPN23, HDAC5, RGS12, SCRIB, CABIN1, RFX1, GPSM1, KLHDC8B, CASZ1, MGRN1, TBC1D10B, TIGD5, TNK2, TMEM201, TPRN, SBF1, AKAP17A, AGAP3, MED24, PPT2,
CCDC97, LRRC41, CDKN1C, FBRSL1, ANAPC2, TMC6, SSBP4, PHF2, PLEKHH3, CTDSP2, SHC2, WDR6, SH2B1, HNRNPA0, EXOC3, DOT1L, DENND1A, DHX30, FHIP1B, SUPT5H, ASXL1, PRPF6, ATG4B, STRN4, ERF,
GIT1, CHMP4B, PI4KA, RAB11B, IGHMBP2, CDC34, MBD1, HAND2, CTDSP1, CCAR2, GATA4, ATG2A, BCAM, PRKAR1B, BICRA, MUM1, ZNF395, GAK, WDR91, EHD1, ABHD17A, COL27A1, SART1, ACTR1B, RASSF5,
ABCD1, RTKN, NELFA, DPH1, MED29, LRRC14, NDN, CSNK2B, LRP5, HNRNPUL1, SIN3B, RTL6, GET4, INTS15, COL18A1, TYK2, CBX8, PCIF1, NUP62, LDB1, MBD6, MAP2K2, APBB1, COQ8B, FAAP100,
NKIRAS2, POLL, PGAP6, KDM6B, MSL1, SPPL2B, SRP68, DENND4B, UNK, TOLLIP, MARK2, PPP2R5D, SH3GLB2, RPL10, NYNRIN, DCAF7, ARRDC1, QPRT, AJM1, SLC29A2, PPP6R1, INPP5E, TMEM51, ZNF865, ZDHHC8,
ERBB2, SUFU, ZNF276, PGAP3, PLXNB1, UBQLN2, ASPSCR1, ZNF777, IRF2BP1, LRFN1, SLC2A8, ZBTB22, COL23A1, NIT1, NPEPL1, CACNA1H, AKT1, MRPL10, SLC29A4, SREBF2, GORASP1, HEY2, RHOT2, ZNF496, SAMD1,
SRF, GPS1, ALKBH4, PUF60, CHERP, CPNE2, PRDM16, ACAP3, USP22, EIF3G, DEAF1, PRR14, TRAPPC9, TMEM8B, CASKIN2, XAB2, TOM1, SEMA4C, JMJD7-PLA2G4B, MARCHF9, SZRD1, REXO4, CDK11B, ZNF768, EZR,
SGSM3, PPP6R2, EFNB1, TRIR, HDAC6, NELFB, UBTF, MIER2, THRA, LSM14B, SPOUT1, TECPR1, CDIP1, EXOC7, MED15, VPS28, H1-0, RPL29, MATCAP1, DNM2, SELENOO, ATP5MC2, PTOV1, TNPO2, SUMO3,
RBM42, FIZ1, CHMP1A, TBCD, SMG5, KCNH2, ZDHHC7, NCKAP5L, MTG1, ADAMTS13, OXA1L, FUZ, SH3BP2, ALDH4A1, INKA1, MEF2D, MCAT, PFDN1, ZNF444, CTDNEP1, OGFOD3, SEPTIN9, KLHL22, AGPAT1, ZER1
